Organism: Homo sapiens
Source: Probes & Drugs

Targets (4):
- ROCK1 (Rho associated coiled-coil containing protein kinase 1): inhibitor; biochemical pActivity 7.03; cellular pActivity 8.05
- ROCK2 (Rho associated coiled-coil containing protein kinase 2): inhibitor; biochemical pActivity 7.04
- RPS6KB1 (ribosomal protein S6 kinase B1): biochemical pActivity 5.32
- RPS6KA1 (ribosomal protein S6 kinase A1): biochemical pActivity 5.71

Compound: GSK466314A
